regulation of exocytosis
Xenopus tropicalis, Gene Ontology annotations

Any process that modulates the frequency, rate or extent of exocytosis.

Identifier: GO:0017157
Parent terms: is a regulation of vesicle-mediated transport; is a regulation of secretion by cell
Regulates: regulates exocytosis
Child terms with annotated genes: negative regulation of exocytosis (5); positive regulation of exocytosis (11); regulation of regulated secretory pathway (37); regulation of exosomal secretion (1)
Aspect: biological process
Evidence codes: IBA biological aspect of ancestor; IEA electronic annotation

Genes annotated directly (1):
- rab3d (RAB3D, member RAS oncogene family): acts upstream of or within, IEA

Genes annotated directly: involved in, IBA (7):
- rab28 (RAB28, member RAS oncogene family)
- rab33b (RAB33B, member RAS oncogene family)
- rala (v-ral simian leukemia viral oncogene homolog A (ras related))
- rab26 (RAB26, member RAS oncogene family)
- septin5.2 (septin 5 gene 2)
- septin4 (septin 4)
- septin5 (septin 5)

Further genes annotated to more specific terms (42):
- atp13a2 (ATPase cation transporting 13A2)
- baiap3 (BAI1-associated protein 3)
- cacna1c (calcium channel, voltage-dependent, L type, alpha 1C subunit)
- cacna1f (calcium channel, voltage-dependent, L type, alpha 1F subunit)
- cacna1s (calcium channel, voltage-dependent, L type, alpha 1S subunit)
- cadps (Ca2+ dependent secretion activator)
- cadps2 (Ca++-dependent secretion activator 2)
- cbarp (CACN subunit beta associated regulatory protein)
- doc2a (double C2 domain alpha)
- doc2b (double C2-like domains, beta)
- dtnbp1 (dystrobrevin binding protein 1)
- ferry3 (FERRY endosomal RAB5 effector complex subunit 3)
- fmr1 (fragile X messenger ribonucleoprotein 1)
- il1rapl1 (interleukin 1 receptor accessory protein like 1)
- LOC100496796 (synaptotagmin-4)
- LOC100497338 (synaptotagmin-1)
- rab2b (rab2b, member RAS oncogene family)
- rap1a (RAP1A, member of RAS oncogene family)
- rap1b (RAP1B, member of RAS oncogene family)
- rims1 (regulating synaptic membrane exocytosis 1)
- rims2 (regulating synaptic membrane exocytosis 2)
- rims3 (regulating synaptic membrane exocytosis 3)
- rph3a (rabphilin 3A)
- rph3al (rabphilin 3A like (without C2 domains))
- stxbp1 (syntaxin binding protein 1)
- sv2b (synaptic vesicle glycoprotein 2B)
- sv2c (synaptic vesicle glycoprotein 2C)
- syt1 (synaptotagmin 1)
- syt10 (synaptotagmin 10)
- syt11 (synaptotagmin 11)
- syt12 (synaptotagmin 12)
- syt13 (synaptotagmin 13)
- syt15 (synaptotagmin 15)
- syt17 (synaptotagmin 17)
- syt2 (synaptotagmin 2)
- syt3 (synaptotagmin 3)
- syt4 (synaptotagmin 4)
- syt5 (synaptotagmin 5)
- syt6 (synaptotagmin 6)
- syt7 (synaptotagmin 7)
- syt8 (synaptotagmin 8)
- syt9 (synaptotagmin 9)
